GO term: glycine decarboxylation via glycine cleavage system
Species: Mus musculus
Database: Gene Ontology annotations
Description: The chemical reactions and pathways resulting in the breakdown of glycine by oxidative cleavage to carbon dioxide, ammonia, and a methylene group, mediated by enzymes of the glycine cleavage complex.
Identifier: GO:0019464
Parent terms: is a glycine catabolic process
Aspect: biological process
Evidence codes: IBA biological aspect of ancestor; IEA electronic annotation; ISO sequence orthology; ISS sequence or structural similarity

Genes annotated directly (3):
- Amt (aminomethyltransferase): involved in, ISS; IBA; IEA; ISO
- Gcsh (glycine cleavage system protein H (aminomethyl carrier)): involved in, IEA; IBA
- Gldc (glycine decarboxylase): involved in, IBA; ISO; IEA
